Phenotype: resistance to chemicals: increased (mitoxantrone)
Species: Saccharomyces cerevisiae S288C
Database: Saccharomyces Genome Database phenotype annotations
Parent terms: is a resistance to chemicals: increased

Genes whose perturbation gives this phenotype (1):
- CNE1 (calnexin): null, classical genetics, increased plating efficiency after mitoxantrone treatment PMID:19182525
